# chitobiosyldiphosphodolichol beta-mannosyltransferase activity

Organism: Gallus gallus
Source: Gene Ontology annotations
Aspect: molecular function
Evidence codes: IEA electronic annotation

Catalysis of the reaction: an N,N'-diacetylchitobiosyl-diphospho-di-trans,poly-cis-dolichol + GDP-alpha-D-mannose = a beta-D-Man-(1->4)-beta-D-GlcNAc-(1->4)-alpha-D-GlcNAc-diphospho-di-trans,poly-cis-dolichol + GDP + H+.

Genes annotated directly (1):
- ALG1 (ALG1, chitobiosyldiphosphodolichol beta-mannosyltransferase): enables, IEA

Identifier: GO:0004578
Parent terms: is a beta-1,4-mannosyltransferase activity; is a GlcNAc(2)-PP-Dol mannosyltransferase activity
